TAL1 (TAL bHLH transcription factor 1, erythroid differentiation factor)
Homo sapiens, ChEA3 tissue library, skin

Content: genes co-expressed with the factor in samples of this tissue

Co-expressed genes (300):
RP11-693N9.2, SCARF1, GIMAP8, TRA2A, CCL14, PCMTD1, SHE, MANSC1, FGD5, FLI1, CCDC152, PDCD4, CD34, RAB1A, SMIM14, USP6, YPEL2, CCL15-CCL14, NPY1R, NACA4P, ZNF273, SPAG16, CARD8, FAM124B, CH507-9B2.9,
RERGL, LEPR, LMO2, EMCN, CLDN8, CA13, ZC2HC1A, NDUFA5, ZNF677, ZFAND6, PHYHIPL, CNTD1, MYLK4, CDH5, N4BP2L1, CDC42SE2, MRFAP1L1, ZFP14, KMT2E, ARGLU1, ID4, GIPC2, MEAF6, GABARAPL2, CTD-2287O16.1,
GLCCI1, CAVIN2, TFAP2C, CTD-2290C23.1, PLSCR4, TSPAN8, ANGPTL5, MAT2B, OTUD1, CPEB3, L3MBTL4, FAM153A, MAF, CNTNAP3B, RP11-569G9.7, PPP1R2, SIAH1, RPL23, CD9, AC025335.1, STXBP3, MAP4K5, DIPK2B, RAB40B, P2RY14,
ECSCR, UBE2E2, TNFRSF13C, HIPK1, RAB14, ZBTB18, GATM, EIF4E, CLPX, ACADL, SOX17, FAM204A, PANK1, TTC32, RALA, FBXW7, HNRNPH1, LRRC1, AXIN2, ZNF548, UBE2B, OTUD7A, ANKRD46, ETFBKMT, C1orf56,
CDC37L1, SH3BP2, PCDHB14, CD1A, YTHDF2, TSPAN13, TM2D3, TIE1, GLB1L3, FAM153B, BTC, CD1E, ITM2A, AADACL2, SRRM1, NPTN, CLDN16, NACA3P, PCDHB4, KL, TMPRSS11GP, MTHFD2L, GAL3ST4, GABPB2, CLCN3,
REEP1, RIOX2, MMD, RCOR3, H3-3A, PRRC1, RELN, RP11-35D5.4, YTHDC1, RAB6A, ALG13, RABL2A, VPS36, MYB, REST, CYP21A2, BCL11B, PPP4R3A, AP3S1, SRGAP2C, GLDN, LRIG2, MBNL2, MKRN1, H3-3B,
NFIA, SLC71A3P, C11orf71, CHPT1, PSMD5, POLR2M, MYCT1, SLC15A1, PPP6C, GMFG, PREPL, RNF149, SLC22A5, TAPT1, GIMAP6, SCN7A, HECA, PROX1, EBF1, LAPTM4A, LRRC75A, CUL4A, PTGDR, NAP1L2, CLEC2A,
GTF2IP1, AK7, GLTP, EEF1AKMT2, MMRN1, RAI2, C5orf15, GCH1, KCTD18, ZRANB2, SRSF2, HAL, TRAPPC6B, ICAM2, USP32P1, SENP7, SNIP1, EVI5, RTN1, SLITRK2, MTMR11, UVSSA, ZBTB43, FAM221A, RP1-278E11.3,
TRIT1, SSPN, SLC22A3, PEX11B, LDB2, SHLD2P1, SASH1, PLAGL1, RAB21, CLINT1, GRAMD1C, C1orf52, ARID4B, FBXO3, SMNDC1, TNFRSF19, ADGRF5, NEIL2, P2RY1, NEBL, IQANK1, BORCS7, IER3IP1, ANKRD62P1, HYCC2,
CPEB2, RUNDC3B, NFIB, GJA1, VWFP1, OARD1, ZNF345, AL928654.7, TMEM100, SPRY1, OR7E28P, PCMTD2, ENDOU, RAB3D, CILK1, PECAM1, LSM14A, IL33, NADK2, RP11-452N17.1, TMBIM4, EFNA5, ARLN, SH3D19, RFFL,
TUSC1, TSNAX, ZNF418, GIMAP7, EGLN1, C1orf210, PGGT1B, TPRG1, TMEM168, BCL11A, CD300LG, ANGPT2, PLEKHA1, TM6SF1, KLRF2, LMBRD1, NAB1, CCL28, AC005251.3, ZNF550, MPP7, LNPK, GIMAP1-GIMAP5, XK, ARHGAP12,
MPIG6B, MTATP6P26, PLA2G4D, TM2D1, FAM76B, ATF1, WIF1, INSYN2A, NUDT4, PCDHB16, FAM135A, MOB1B, TMEM9B, SUCNR1, VBP1, ARPIN, SHTN1, CALCRL, RWDD4, TMEM65, SS18L1, YTHDC2, PPM1B, RAB2B, R3HDM2
